cardiolipin binding
Bos taurus, Gene Ontology annotations

Binding to cardiolipin.

Identifier: GO:1901612
Parent terms: is a phosphatidylglycerol binding
Aspect: molecular function
Evidence codes: IDA direct assay; IEA electronic annotation; ISS sequence or structural similarity

Genes annotated directly (5):
- RPE65 (retinoid isomerohydrolase RPE65): enables, IDA PMID:19892706
- SPATA18 (spermatogenesis associated 18): enables, IEA; ISS
- STOML2 (stomatin like 2): enables, ISS
- UCP1 (uncoupling protein 1): enables, IEA; ISS
- UQCC3 (ubiquinol-cytochrome c reductase complex assembly factor 3): enables, ISS; IEA

Genes annotated directly: enables, IEA (4):
- GSDME (gasdermin E)
- GSDMD (gasdermin D)
- ATP8B1 (ATPase phospholipid transporting 8B1)
- MME (membrane metalloendopeptidase)
